Disease: cystic kidney disease
Species: Mus musculus
Database: Alliance of Genome Resources disease annotations
Description: A kidney disease that is characterized by the formation of cysts (fluid-filled sacs) in and around the kidney.
Identifier: DOID:2975
Synonyms: cystic kidney; cystic kidney diseases; cystic kidneys; Cystic Renal Disease
Parent terms: is a kidney disease
Child terms with annotated genes: Senior-Loken syndrome (8); renal-hepatic-pancreatic dysplasia (2); autosomal dominant tubulointerstitial kidney disease 1 (1); Meckel syndrome 12 (1); polycystic kidney disease (107); Joubert syndrome 1 (1); Joubert Syndrome 2 (1); Joubert syndrome 4 (3); Joubert syndrome 7 (1); renal cysts and diabetes syndrome (1); ventriculomegaly - cystic kidney disease (1); cystic renal dysplasia (1); nephronophthisis (27); Multicystic Dysplastic Kidney (4)
Evidence codes: IEA electronic annotation; TAS traceable author statement

Associated genes (24):
- Dnm2 (dynamin 2): implicated, TAS (Dnm2<b2b2159Clo>)
- b2b1200.2Clo: implicated, TAS (b2b1200.2Clo)
- b2b1146Clo: implicated, TAS (b2b1146Clo)
- b2b1200Clo: implicated, TAS (b2b1200Clo)
- b2b2059Clo: implicated, TAS (b2b2059Clo)
- Slit2 (slit guidance ligand 2): implicated, TAS (Slit2<b2b1200.1Clo>)
- Pdgfa (platelet derived growth factor, alpha): marker via orthology, IEA based on PDGFA (Hsa)
- b2b243Clo: implicated, TAS (b2b243Clo)
- Tmem67 (transmembrane protein 67): implicated, TAS (Tmem67<b2b1163.1Clo>); TAS (Tmem67<b2b1291.1Clo>)
- Ift172 (intraflagellar transport 172): implicated via orthology, IEA based on ift172 (Dre)
- Bicc1 (BicC family RNA binding protein 1): implicated, TAS (Bicc1<b2b222Clo>) | implicated via orthology, IEA based on BicC (Dme)
- Ttc21b (tetratricopeptide repeat domain 21B): implicated, TAS PMID:24700869
- Myc (Myc proto-oncogene, bHLH transcription factor): implicated via orthology, IEA based on MYC (Hsa)
- b2b1163Clo: implicated, TAS (b2b1163Clo)
- b2b1291.2Clo: implicated, TAS (b2b1291.2Clo)
- Cep290 (centrosomal protein 290): implicated, TAS (Cep290<b2b1454Clo>)
- Rpgrip1l (Rpgrip1-like): implicated via orthology, IEA based on RPGRIP1L (Hsa)
- b2b2459Clo: implicated, TAS (b2b2459Clo)
- Robo1 (roundabout guidance receptor 1): implicated, TAS (Robo1<b2b872Clo>)
- b2b243.2Clo: implicated, TAS (b2b243.2Clo)
- Lama5 (laminin, alpha 5): implicated, TAS (Lama5<tm3Jhm>) PMID:16790509
- b2b1291Clo: implicated, TAS (b2b1291Clo)
- Ephb4 (Eph receptor B4): implicated, TAS (Ephb4<b2b2412Clo>)
- Bmp4 (bone morphogenetic protein 4): implicated via orthology, IEA based on BMP4 (Hsa)

Further genes annotated to more specific terms (129):
- Ace (angiotensin I converting enzyme)
- Agt (angiotensinogen)
- Ahi1 (Abelson helper integration site 1)
- Akt1 (Akt serine/threonine kinase 1)
- Alg5 (ALG5 dolichyl-phosphate beta-glucosyltransferase)
- Alg9 (ALG9 alpha-1,2-mannosyltransferase)
- Angpt2 (angiopoietin 2)
- Anks6 (ankyrin repeat and sterile alpha motif domain containing 6)
- Aqp1 (aquaporin 1)
- Arl3 (ADP-ribosylation factor-like 3)
- Atf1 (activating transcription factor 1)
- B9d1 (B9 protein domain 1)
- Becn1 (beclin 1, autophagy related)
- Bglap (bone gamma carboxyglutamate protein)
- Bglap2 (bone gamma-carboxyglutamate protein 2)
- Bglap3 (bone gamma-carboxyglutamate protein 3)
- C2 (complement C2)
- C3 (complement component 3)
- C9 (complement component 9)
- Cc2d2a (coiled-coil and C2 domain containing 2A)
- Cd14 (CD14 antigen)
- Cdc25a (cell division cycle 25A)
- Cdkn1a (cyclin dependent kinase inhibitor 1A)
- Cep164 (centrosomal protein 164)
- Cep83 (centrosomal protein 83)
- Cfb (complement factor B)
- Cftr (CF transmembrane conductance regulator)
- Cntrl (centriolin)
- Crb2 (crumbs family member 2)
- Ctsb (cathepsin B)
- Ctsh (cathepsin H)
- Cyp4a10 (cytochrome P450, family 4, subfamily a, polypeptide 10)
- Cyp4a12a (cytochrome P450, family 4, subfamily a, polypeptide 12a)
- Cyp4a12b (cytochrome P450, family 4, subfamily a, polypeptide 12B)
- Cyp4a14 (cytochrome P450, family 4, subfamily a, polypeptide 14)
- Cyp4a30b (cytochrome P450, family 4, subfamily a, polypeptide 30b)
- Cyp4a31 (cytochrome P450, family 4, subfamily a, polypeptide 31)
- Cyp4a32 (cytochrome P450, family 4, subfamily a, polypeptide 32)
- Cys1 (cystin 1)
- Dcdc2a (doublecortin domain containing 2a)
- Dll4 (delta like canonical Notch ligand 4)
- Dnaaf1 (dynein, axonemal assembly factor 1)
- Dnajb11 (DnaJ heat shock protein family (Hsp40) member B11)
- Dzip1l (DAZ interacting protein 1-like)
- Edn1 (endothelin 1)
- Eln (elastin)
- Epas1 (endothelial PAS domain protein 1)
- Flnc (filamin C, gamma)
- Fos (Fos proto-oncogene, AP-1 transcription factor subunit)
- Ganab (alpha glucosidase 2 alpha neutral subunit)
- Gfer (growth factor, augmenter of liver regeneration)
- Glis2 (GLIS family zinc finger 2)
- Gnas (GNAS complex locus)
- Gpbar1 (G protein-coupled bile acid receptor 1)
- Hdac6 (histone deacetylase 6)
- Hif1a (hypoxia inducible factor 1, alpha subunit)
- Hnf1b (HNF1 homeobox B)
- Hsd17b12 (hydroxysteroid (17-beta) dehydrogenase 12)
- Hsd17b3 (hydroxysteroid (17-beta) dehydrogenase 3)
- Hsdl1 (hydroxysteroid dehydrogenase like 1)
- Ift140 (intraflagellar transport 140)
- Ift54 (intraflagellar transport 54)
- Ift88 (intraflagellar transport 88)
- Il1rn (interleukin 1 receptor antagonist)
- Inpp5e (inositol polyphosphate-5-phosphatase E)
- Invs (inversin)
- Iqcb1 (IQ calmodulin-binding motif containing 1)
- Itga8 (integrin alpha 8)
- Kif14 (kinesin family member 14)
- Kif28 (kinesin family member 28)
- Kif3a (kinesin family member 3A)
- Lats1 (large tumor suppressor)
- Lcn2 (lipocalin 2)
- Lrp2 (low density lipoprotein receptor-related protein 2)
- Lrp5 (low density lipoprotein receptor-related protein 5)
- Mapkbp1 (mitogen-activated protein kinase binding protein 1)
- Mks1 (MKS transition zone complex subunit 1)
- Mmp1a (matrix metallopeptidase 1a (interstitial collagenase))
- Mmp1b (matrix metallopeptidase 1b (interstitial collagenase))
- Mmp9 (matrix metallopeptidase 9)
- Mtor (mechanistic target of rapamycin kinase)
- Nek1 (NIMA (never in mitosis gene a)-related expressed kinase 1)
- Nek8 (NIMA (never in mitosis gene a)-related expressed kinase 8)
- Nos3 (nitric oxide synthase 3, endothelial cell)
- Nphp1 (nephronophthisis 1 (juvenile) homolog (human))
- Nphp3 (nephronophthisis 3 (adolescent))
- Nphp4 (nephronophthisis 4 (juvenile) homolog (human))
- Nppb (natriuretic peptide type B)
- Panx1 (pannexin 1)
- Pik3ca (phosphatidylinositol-4,5-bisphosphate 3-kinase catalytic subunit alpha)
- Pitx2 (paired-like homeodomain transcription factor 2)
- Pkd1 (polycystin 1, transient receptor potential channel interacting)
- Pkd1l3 (polycystic kidney disease 1 like 3)
- Pkd2 (polycystin 2, transient receptor potential cation channel)
- Pkd2l1 (polycystic kidney disease 2-like 1)
- Pkd2l2 (polycystic kidney disease 2-like 2)
- Pkhd1 (polycystic kidney and hepatic disease 1)
- Pla2g4a (phospholipase A2, group IVA (cytosolic, calcium-dependent))
- Pparg (peroxisome proliferator activated receptor gamma)
- Ptgs1 (prostaglandin-endoperoxide synthase 1)
- Ptgs2 (prostaglandin-endoperoxide synthase 2)
- Ptma (prothymosin alpha)
- Rps6kb1 (ribosomal protein S6 kinase B1)
- Sclt1 (sodium channel and clathrin linker 1)
- Sdccag8 (serologically defined colon cancer antigen 8)
- Serping1 (serine (or cysteine) peptidase inhibitor, clade G, member 1)
- Slc34a1 (solute carrier family 34 (sodium phosphate), member 1)
- Slc41a1 (solute carrier family 41, member 1)
- Slc4a2 (solute carrier family 4 (anion exchanger), member 2)
- Sod1 (superoxide dismutase 1, soluble)
- Spp1 (secreted phosphoprotein 1)
- Stam (signal transducing adaptor molecule (SH3 domain and ITAM motif) 1)
- Stam2 (signal transducing adaptor molecule (SH3 domain and ITAM motif) 2)
- Stat6 (signal transducer and activator of transcription 6)
- Tbx18 (T-box18)
- Timp1 (tissue inhibitor of metalloproteinase 1)
- Tmem107 (transmembrane protein 107)
- Tmem216 (transmembrane protein 216)
- Tmem218 (transmembrane protein 218)
- Tnc (tenascin C)
- Tsc1 (TSC complex subunit 1)
- Ttc21a (tetratricopeptide repeat domain 21A)
- Tulp3 (TUB like protein 3)
- Umod (uromodulin)
- Wdr19 (WD repeat domain 19)
- Wwtr1 (WW domain containing transcription regulator 1)
- Xpnpep3 (X-prolyl aminopeptidase 3, mitochondrial)
- Xylt2 (xylosyltransferase II)
- Zfp423 (zinc finger protein 423)
